Organism: Homo sapiens
Source: Gene Ontology annotations
Aspect: biological process
Evidence codes: IDA direct assay; IGI genetic interaction; IMP mutant phenotype

Genes annotated directly (5):
- DDX11 (DEAD/H-box helicase 11): involved in, IDA PMID:26089203
- KDM4D (lysine demethylase 4D): acts upstream of or within, IMP PMID:24550317
- MED25 (mediator complex subunit 25): involved in, IMP PMID:17641689
- PARP9 (poly(ADP-ribose) polymerase family member 9): involved in, IGI with DTX3L (happens during cellular response to interferon-beta; has input STAT1) PMID:26479788
- DTX3L (deltex E3 ubiquitin ligase 3L): involved in, IGI with PARP9 (happens during cellular response to interferon-beta; has input STAT1) PMID:26479788

GO term: positive regulation of chromatin binding
Any process that increases the frequency, rate or extent of chromatin binding. Chromatin binding is the selective interaction with chromatin, the network of fibers of DNA, protein, and sometimes RNA, that make up the chromosomes of the eukaryotic nucleus during interphase.
Identifier: GO:0035563
Parent terms: is a positive regulation of binding
